Structure: penis epithelium
Species: Mus musculus
Database: Alliance of Genome Resources curated wild-type expression
Identifier: EMAPA:35674
Parent terms: is a male reproductive system epithelium; part of penis
Aspect: anatomical structure

Genes expressed here (6):
- Atrx (ATRX, chromatin remodeler): (TS28, immunohistochemistry) PMID:21672208
- Dgkk (diacylglycerol kinase kappa): (TS28, immunohistochemistry) PMID:26162297
- Fzd6 (frizzled class receptor 6): (TS28, knock-in reporter)
- Krt10 (keratin 10): (TS28, immunohistochemistry) PMID:26162297
- Krt14 (keratin 14): (TS28, immunohistochemistry) PMID:26162297
- Ppard (peroxisome proliferator activator receptor delta): (TS28, knock-in reporter)
